# RP11-160O5.1

Organism: Homo sapiens
Source: miEAA, NPInter mature

microRNAs (2):
- hsa-miR-219a-5p
- hsa-miR-4782-5p
